Sst+ Chodl+ GABAergic Neuron CL0000617
Homo sapiens, Enrichr library Azimuth Cell Types 2021

Set type: marker genes of a cell type
Resource: https://azimuth.hubmapconsortium.org/

Genes (14):
- ANAPC1P1 (ANAPC1 pseudogene 1)
- ANKRD34B (ankyrin repeat domain 34B)
- AOX1 (aldehyde oxidase 1)
- CHODL (chondrolectin)
- CRHBP (corticotropin releasing hormone binding protein)
- DSP (desmoplakin)
- LINC01014 (long independently transcribed non-coding RNA 1014)
- NOS1 (nitric oxide synthase 1)
- NPY (neuropeptide Y)
- NPY2R (neuropeptide Y receptor Y2)
- OTOF (otoferlin)
- SST (somatostatin)
- STAC (SH3 and cysteine rich domain)
- TENT5A (terminal nucleotidyltransferase 5A)
